Organism: Homo sapiens
Source: Harmonizome dataset DISEASES Text-mining Gene-Disease Association Evidence Scores
Set type: disease
Association: gene-disease associations from automated text-mining of biomedical literature
Measurement: association by text-mining

Genes (13):
- TUBE1 (tubulin epsilon 1)
- DPT (dermatopontin)
- CHRFAM7A (CHRNA7 (exons 5-10) and FAM7A (exons A-E) fusion)
- SLC4A1 (solute carrier family 4 member 1 (Diego blood group))
- HLA-E (major histocompatibility complex, class I, E)
- RNASEH2A (ribonuclease H2 subunit A)
- ATM (ATM serine/threonine kinase)
- IFNAR2 (interferon alpha and beta receptor subunit 2)
- MBP (myelin basic protein)
- TES (testin LIM domain protein)
- IFNA1 (interferon alpha 1)
- ALB (albumin)
- KRAS (KRas proto-oncogene, GTPase)

Gene set: japanese encephalitis
A viral infectious disease that results_in infection located_in brain, has_material_basis_in Japanese encephalitis virus, which is transmitted_by Culex tritaeniorhynchus mosquito bite. The infection has_symptom headache, has_symptom high fever, has_symptom neck stiffness, has_symptom stupor, has_symptom disorientation, has_symptom coma, has_symptom tremors, has_symptom convulsions, and has_symptom spastic paralysis. (Human Disease Ontology, DOID_10844)
